# PMC6534547-41598 2019 44302 MOESM4 ESM.xlsx-Fold Change-Supplementary Table 3 Fold Change In Response To LPS IRF6

Organism: Homo sapiens
Source: Enrichr library Rummagene transcription factors
Set type: gene sets mined from supplementary tables of open-access papers
Resource: https://rummagene.com/

Genes (16):
CCL2, CXCL10, CXCL11, CXCL9, EGF, FGF2, HGF, IL10, IL15, IL17A, IL2, IL4, IL5, IL6, MIF, TNF

Study: PMC6534547
